Chief cell, Pancreas
Mus musculus, CellMarker 2.0

Papers: Single-Cell Transcriptomics Reveals a Conserved Metaplasia Program in Pancreatic Injury. Gastroenterology 2021 (PMID 34695382)
Tissue: Pancreas
Condition: normal

Marker genes (3):
- Cblif (cobalamin binding intrinsic factor): reported as Gif; experiment (PMID 34695382)
- Pepf (pepsinogen F): experiment (PMID 34695382)
- Pgc (progastricsin (pepsinogen C)): experiment (PMID 34695382)
